GO term: regulation of microvillus length
Species: Sus scrofa
Database: Gene Ontology annotations
Description: A process that modulates the length of a microvillus.
Identifier: GO:0032532
Parent terms: is a regulation of microvillus organization; is a regulation of cell projection size
Aspect: biological process
Evidence codes: IEA electronic annotation

Genes annotated directly: involved in, IEA (4):
CDHR5, EZR, PLS1, VIL1
